Organism: Homo sapiens
Source: Harmonizome dataset Phosphosite Textmining Biological Term Annotations
Set type: biological term
Association: protein-biological term associations by occurrence of biological term in abstracts of publications describing phosphosite on protein
Measurement: association by text-mining

Genes (114):
- JAK2 (Janus kinase 2)
- GATA4 (GATA binding protein 4)
- PLA2G4A (phospholipase A2 group IVA)
- MAPK8 (mitogen-activated protein kinase 8)
- CRYAB (crystallin alpha B)
- CREB1 (cAMP responsive element binding protein 1)
- SSH1 (slingshot protein phosphatase 1)
- ANKRD2 (ankyrin repeat domain 2)
- JUND (JunD proto-oncogene, AP-1 transcription factor subunit)
- DUSP16 (dual specificity phosphatase 16)
- ABL2 (ABL proto-oncogene 2, non-receptor tyrosine kinase)
- MYC (MYC proto-oncogene, bHLH transcription factor)
- MAP2K4 (mitogen-activated protein kinase kinase 4)
- VASP (vasodilator stimulated phosphoprotein)
- MCL1 (MCL1 apoptosis regulator, BCL2 family member)
- DGKK (diacylglycerol kinase kappa)
- PDGFRB (platelet derived growth factor receptor beta)
- RELA (RELA proto-oncogene, NF-kB subunit)
- ATF2 (activating transcription factor 2)
- H2BC3 (H2B clustered histone 3)
- BAX (BCL2 associated X, apoptosis regulator)
- GAPDH (glyceraldehyde-3-phosphate dehydrogenase)
- PRKCA (protein kinase C alpha)
- PXN (paxillin)
- H3C1 (H3 clustered histone 1)
- ATP4A (ATPase H+/K+ transporting subunit alpha)
- SLC9A1 (solute carrier family 9 member A1)
- FOXO1 (forkhead box O1)
- STK4 (serine/threonine kinase 4)
- PLCG2 (phospholipase C gamma 2)
- BCAR1 (BCAR1 scaffold protein, Cas family member)
- STAT3 (signal transducer and activator of transcription 3)
- EIF4E (eukaryotic translation initiation factor 4E)
- SP1 (Sp1 transcription factor)
- DUOX1 (dual oxidase 1)
- MOB1B (MOB kinase activator 1B)
- EIF4EBP1 (eukaryotic translation initiation factor 4E binding protein 1)
- LCK (LCK proto-oncogene, Src family tyrosine kinase)
- PTPRA (protein tyrosine phosphatase receptor type A)
- BRCA1 (BRCA1 DNA repair associated)
- MAP3K5 (mitogen-activated protein kinase kinase kinase 5)
- NKX3-1 (NK3 homeobox 1)
- TPM1 (tropomyosin 1)
- MKNK1 (MAPK interacting serine/threonine kinase 1)
- STK3 (serine/threonine kinase 3)
- CHEK1 (checkpoint kinase 1)
- RPS6KA1 (ribosomal protein S6 kinase A1)
- PPARGC1A (PPARG coactivator 1 alpha)
- PDE4D (phosphodiesterase 4D)
- ELAVL1 (ELAV like RNA binding protein 1)
- CRK (CRK proto-oncogene, adaptor protein)
- PIN1 (peptidylprolyl cis/trans isomerase, NIMA-interacting 1)
- MYL9 (myosin light chain 9)
- PECAM1 (platelet and endothelial cell adhesion molecule 1)
- NOS1 (nitric oxide synthase 1)
- RB1 (RB transcriptional corepressor 1)
- PTK2 (protein tyrosine kinase 2)
- PKLR (pyruvate kinase L/R)
- FGFR1 (fibroblast growth factor receptor 1)
- PRKAA1 (protein kinase AMP-activated catalytic subunit alpha 1)
- RBM17 (RNA binding motif protein 17)
- JUN (Jun proto-oncogene, AP-1 transcription factor subunit)
- MAPT (microtubule associated protein tau)
- SRC (SRC proto-oncogene, non-receptor tyrosine kinase)
- CAV1 (caveolin 1)
- NFKBIA (NFKB inhibitor alpha)
- TXN (thioredoxin)
- PIP5K1B (phosphatidylinositol-4-phosphate 5-kinase type 1 beta)
- SHC1 (SHC adaptor protein 1)
- TNNI3 (troponin I3, cardiac type)
- HNRNPC (heterogeneous nuclear ribonucleoprotein C)
- TERT (telomerase reverse transcriptase)
- MAPK10 (mitogen-activated protein kinase 10)
- STAT1 (signal transducer and activator of transcription 1)
- GDPD5 (glycerophosphodiester phosphodiesterase domain containing 5)
- STK38 (serine/threonine kinase 38)
- JAK1 (Janus kinase 1)
- EGFR (epidermal growth factor receptor)
- PRDX1 (peroxiredoxin 1)
- SGK2 (serum/glucocorticoid regulated kinase 2)
- POLR2A (RNA polymerase II subunit A)
- MET (MET proto-oncogene, receptor tyrosine kinase)
- GUCY1B1 (guanylate cyclase 1 soluble subunit beta 1)
- PRKCD (protein kinase C delta)
- MAPK1 (mitogen-activated protein kinase 1)
- LATS1 (large tumor suppressor kinase 1)
- PRKD1 (protein kinase D1)
- PBK (PDZ binding kinase)
- DNM1L (dynamin 1L)
- SNCA (synuclein alpha)
- ATM (ATM serine/threonine kinase)
- PTK2B (protein tyrosine kinase 2 beta)
- RPS6KB1 (ribosomal protein S6 kinase B1)
- MARCKS (myristoylated alanine rich protein kinase C substrate)
- NOS3 (nitric oxide synthase 3)
- MAPK14 (mitogen-activated protein kinase 14)
- TP53 (tumor protein p53)
- PDPK1 (3-phosphoinositide dependent protein kinase 1)
- HSPB1 (heat shock protein family B (small) member 1)
- AKT1 (AKT serine/threonine kinase 1)
- CAT (catalase)
- CTTN (cortactin)
- OPRM1 (opioid receptor mu 1)
- PKN1 (protein kinase N1)
- MAPK3 (mitogen-activated protein kinase 3)
- IGF1R (insulin like growth factor 1 receptor)
- STAR (steroidogenic acute regulatory protein)
- FYN (FYN proto-oncogene, Src family tyrosine kinase)
- LYN (LYN proto-oncogene, Src family tyrosine kinase)
- BAD (BCL2 associated agonist of cell death)
- SGK3 (serum/glucocorticoid regulated kinase family member 3)
- FOXO4 (forkhead box O4)
- RPTOR (regulatory associated protein of MTOR complex 1)
- CDK1 (cyclin dependent kinase 1)

Gene list: h2o2
